Organism: Drosophila melanogaster
Source: Gene Ontology annotations
Aspect: biological process
Evidence codes: IBA biological aspect of ancestor; IGI genetic interaction; IMP mutant phenotype

Genes annotated directly (18):
- Rcc1 (Regulator of chromosome condensation 1): involved in, IMP PMID:15136144
- grh (grainy head): involved in, IMP PMID:29112852
- barc (barricade): involved in, IMP PMID:28935704
- pnt (pointed): involved in, IMP PMID:22143802
- brat (brain tumor): involved in, IGI with pnt PMID:22143802; IMP PMID:22143802
- aurA (aurora A): involved in, IMP PMID:17182870; IMP PMID:17182871
- ase (asense): involved in, IMP PMID:29112852
- Kr (Kruppel): involved in, IMP PMID:29112852
- aop (anterior open): involved in, IMP PMID:22143802
- nub (nubbin): involved in, IMP PMID:29112852
- erm (earmuff): involved in, IMP PMID:20152183
- hb (hunchback): involved in, IMP PMID:29112852
- unk (unkempt): involved in, IMP PMID:25210733
- wor (worniu): involved in, IMP PMID:29112852
- numb (numb): involved in, IMP PMID:17182870; IMP PMID:17182871
- SoxN (SoxNeuro): involved in, IMP PMID:29112852
- Antp (Antennapedia): involved in, IMP PMID:29112852
- N (Notch): involved in, IMP PMID:19956683

Genes annotated directly: involved in, IBA (15):
cwo, dpn, E(spl)m3-HLH, E(spl)m5-HLH, E(spl)m7-HLH, E(spl)m8-HLH, E(spl)mbeta-HLH, E(spl)mdelta-HLH, E(spl)mgamma-HLH, Hesr, Hey, hry, l(1)sc, sc, Sidpn

Further genes annotated to more specific terms (95):
- Actbeta (Activin-beta)
- ago (archipelago)
- Ama (Amalgam)
- ana (anachronism)
- aos (argos)
- aPKC (atypical protein kinase C)
- ari-1 (ariadne 1)
- atl (atlastin)
- babo (baboon)
- Bap60 (Brahma associated protein 60kD)
- bif (bifocal)
- brm (brahma)
- btl (breathless)
- bun (bunched)
- CadN (Cadherin-N)
- Cdc37 (Cell division cycle 37)
- chic (chickadee)
- Cka (Connector of kinase to AP-1)
- Ctr9 (Ctr9)
- Dap160 (Dynamin associated protein 160)
- dar1 (dendritic arbor reduction 1)
- daw (dawdle)
- DCTN1-p150 (Dynactin 1, p150 subunit)
- dsh (dishevelled)
- ed (echinoid)
- esg (escargot)
- Fmr1 (Fragile X messenger ribonucleoprotein 1)
- fz (frizzled)
- G9a (G9a)
- gcm (glial cells missing)
- GM130 (Golgi matrix protein 130 kD)
- HDAC1 (Histone deacetylase 1)
- HDAC3 (Histone deacetylase 3)
- heca (headcase)
- hh (hedgehog)
- hpo (hippo)
- Hr51 (Hormone receptor 51)
- Hsp83 (Heat shock protein 83)
- InR (Insulin-like receptor)
- kat-60L1 (katanin p60-like 1)
- kibra (kibra)
- klu (klumpfuss)
- l(2)gl (lethal (2) giant larvae)
- Lis-1 (Lissencephaly-1)
- Lrrk (Leucine-rich repeat kinase)
- lva (lava lamp)
- MAGE (MAGE)
- Mer (Merlin)
- mir-124 (mir-124 stem loop)
- mir-279 (mir-279 stem loop)
- mir-31a (mir-31a stem loop)
- mir-8 (mir-8 stem loop)
- mir-ban (bantam)
- Mob4 (MOB kinase activator 4)
- mor (moira)
- mts (microtubule star)
- Myc (Myc)
- nerfin-1 (nervous fingers 1)
- Ntan1 (N-terminal amidohydrolase 1)
- nudC (nudC)
- nudE (nudE)
- osa (osa)
- pk (prickle)
- PlexB (Plexin B)
- polo (polo)
- pros (prospero)
- pyr (pyramus)
- Rab1 (Rab1)
- Rac1 (Rac1)
- Rchy1 (Ring finger and CHY zinc finger domain containing 1)
- repo (reversed polarity)
- Rheb (Ras homolog enriched in brain)
- RIOK1 (RIO kinase 1)
- RIOK2 (RIO kinase 2)
- Sar1 (Secretion-associated Ras-related 1)
- sd (scalloped)
- Sec23 (Secretory 23)
- Seipin (seipin)
- shot (short stop)
- slmb (supernumerary limbs)
- Smox (Smad on X)
- Snr1 (Snf5-related 1)
- spas (spastin)
- spi (spitz)
- spict (spichthyin)
- stan (starry night)
- tap (target of Poxn)
- trol (terribly reduced optic lobes)
- tws (twins)
- Vang (Van Gogh)
- Wnt5 (Wnt oncogene analog 5)
- wts (warts)
- yki (yorkie)
- Ythdf (YTH N6-methyladenosine RNA binding protein)
- zld (zelda)

GO term: regulation of neurogenesis
Any process that modulates the frequency, rate or extent of neurogenesis, the generation of cells in the nervous system.
Identifier: GO:0050767
Parent terms: is a regulation of nervous system development; is a regulation of cell development
Regulates: regulates neurogenesis
Child terms with annotated genes: regulation of gliogenesis (16); negative regulation of neurogenesis (41); positive regulation of neurogenesis (67)
